# Adnp

Organism: Mus musculus
Source: miEAA, miRTarBase mature

microRNAs (2):
- mmu-miR-340-5p
- mmu-miR-30e-5p
